Organism: Homo sapiens
Source: miEAA, miRWalk GO mature

microRNAs (39):
hsa-miR-1-3p hsa-miR-182-5p hsa-miR-152-3p hsa-miR-376c-3p hsa-miR-145-5p hsa-miR-100-5p hsa-miR-26b-5p hsa-miR-122-5p hsa-miR-92a-3p hsa-miR-181b-5p hsa-miR-194-5p hsa-miR-7-5p hsa-miR-215-5p hsa-miR-139-5p hsa-miR-138-5p hsa-miR-346 hsa-let-7d-5p hsa-miR-615-3p hsa-let-7e-5p hsa-miR-10b-5p hsa-miR-34a-5p hsa-miR-484 hsa-miR-128-3p hsa-miR-99a-5p hsa-miR-183-5p
hsa-miR-192-5p hsa-miR-191-3p hsa-miR-30a-5p hsa-miR-1226-3p hsa-miR-133b hsa-miR-497-5p hsa-miR-296-3p hsa-miR-383-5p hsa-miR-376a-3p hsa-miR-196a-5p hsa-miR-223-3p hsa-miR-335-5p hsa-miR-16-5p hsa-miR-320a-3p

microRNA set: GO0046328 regulation of jnk cascade
